Organism: Homo sapiens
Source: miEAA, miRTarBase mature

microRNAs (14):
- hsa-miR-122-5p
- hsa-miR-142-3p
- hsa-miR-181a-5p
- hsa-miR-181b-5p
- hsa-miR-181c-5p
- hsa-miR-181d-5p
- hsa-miR-191-5p
- hsa-miR-30a-5p
- hsa-miR-30b-5p
- hsa-miR-30c-5p
- hsa-miR-30d-5p
- hsa-miR-30e-5p
- hsa-miR-335-5p
- hsa-miR-92a-1-5p

microRNA set: IL1A
